neurodevelopmental disorder with poor growth and behavioral abnormalities
Homo sapiens, Rat Genome Database disease ontology annotations

An autosomal recessive intellectual developmental disorder that is characterized by global developmental delay, moderately to severely impaired intellectual development, often with absent speech, and behavioral abnormalities, including hyperactivity, short attention span, and ADHD and that has material basis in homozygous or compound heterozygous mutation in the ATP9A gene on chromosome 20q13.

Identifier: DOID:0081444
Synonyms: NEDGBA
Parent terms: is a autosomal recessive intellectual developmental disorder; is a Growth Disorders
Evidence codes: IAGP association of genotype and phenotype; ISS sequence or structural similarity

Genes annotated directly (1):
- ATP9A (ATPase phospholipid transporting 9A): IAGP from ClinVar; IAGP from OMIM; IAGP from ClinVar PMID:25741868; 1 more
